# MP_ABNORMAL_LONG_BONE_HYPERTROPHIC_CHONDROCYTE_ZONE

Organism: Mus musculus
Source: MSigDB 2026.2.Mm, Mammalian Phenotype Ontology

anomaly of the layer of the epiphyseal plate of a long bone where chondrocytes mature and enlarge

Members (110):
Acp5, Adam17, Adamts10, Adamts17, Adamtsl2, Arid5b, Asap1, Cant1, Casr, Cav1, Cbs, Ccn2, Chd4, Chst11, Chsy1, Col10a1, Col2a1, Creb3l2, Csf1, Csf1r, Csgalnact1, Dmp1, Dusp6, Dym, Egr2,
Evc, Evc2, Fgf18, Fgf21, Fgf23, Fgfr2, Fgfr3, Flnb, Fos, Fosl2, Foxc1, Galns, Ggt1, Ghr, Hapln1, Hdac4, Hspg2, Idua, Ifitm5, Ift80, Igf1, Ihh, Intu, Irs1, Itga10,
Kat6b, Kdm6b, Kl, Lep, Lgals3, Ltbp3, Matn3, Mex3c, Mgp, Mir140, Mitf, Mmp13, Mmp14, Mmp9, Msx2, Ncdn, Nfix, Nlrp3, Nppc, Npr2, Npr3, P3h1, Papss2, Phex, Pitx1,
Pkd1, Pkdcc, Prkar1a, Prkcd, Prkg2, Prrx1, Pth, Pth1r, Pthlh, Rgs10, Ror2, Runx2, Scube2, Sik3, Slc10a7, Slc26a2, Slc39a13, Smad3, Smarcal1, Smpd3, Snap25, Socs2, Sox9, Spred2, Tcirg1,
Ten1, Thra, Thrb, Tle4, Tnfrsf11a, Tnfsf11, Tnni2, Twsg1, Vdr, Xylt1

Exact source: MP:0000165
